Organism: Candida albicans SC5314
Source: Gene Ontology annotations
Aspect: cellular component
Evidence codes: IBA biological aspect of ancestor

Genes annotated directly (1):
- CAALFM_C403850WA (FG-nucleoporin): part of, IBA

GO term: nuclear pore nuclear basket
A filamentous, cage-like assembly on the nuclear face of the nuclear pore complex (NPC). In S. cerevisiae, Mlp1p and Mlp2p are two major components of the NPC nuclear basket. In vertebrates, Tpr is a major component.
Identifier: GO:0044615
Parent terms: is a nuclear protein-containing complex; part of nuclear pore
